Curated Gene Ontology annotations of one organism
Evidence codes: IDA direct assay

kanamycin biosynthetic process (biological process, GO:1901133)
- tobZ (nebramycin 5' synthase): involved in, IDA PMID:22383337

tobramycin biosynthetic process (biological process, GO:1901121)
- tobZ: involved in, IDA PMID:22383337

ATP binding (molecular function, GO:0005524)
- tobZ: enables, IDA PMID:22383337

carboxyl- or carbamoyltransferase activity (molecular function, GO:0016743)
- tobZ: enables, IDA PMID:22383337

iron ion binding (molecular function, GO:0005506)
- tobZ: enables, IDA PMID:22383337

Organism: Streptoalloteichus tenebrarius
